# Validated targets of C-MYC transcriptional repression

Organism: Homo sapiens
Source: Harmonizome dataset PID Pathways
Set type: pathway
Association: protein-pathway associations from curated pathways
Measurement: association by literature curation

Genes (62):
CSDE1, CREB1, SP1, SLC11A1, DDIT3, WNT5A, CEBPD, LGALS1, HMGCS2, MXD4, NFYB, ZFP36L1, DNMT3A, PTPA, IRF8, DNTT, BCL2, ZBTB17, BRCA1, NDRG2, CDKN1A, MAX, GFI1, SMAD3, EP300,
CDKN2B, GADD45A, SMAD2, ITGB4, SFXN3, ID2, ITGA6, CEBPA, TSC2, FOXO3, CFLAR, COL1A2, HDAC3, FTH1, TMEM126A, CLU, SFRP1, CCND1, RBL1, PDGFRB, S100A7, MYC, ALDH9A1, NFYA, HDAC1,
TBP, SPI1, NDRG1, NFYC, CCL5, ERBB2, TMEFF2, DKK1, CDKN1B, SMAD4, TJP2, ITGB1

Link: http://public.ndexbio.org/#/network/6bbdafa6-6196-11e5-8ac5-06603eb7f303
